# UACC-893

Organism: Homo sapiens
Source: Enrichr library DepMap WG CRISPR Screens Sanger CellLines 2019
Set type: genes whose CRISPR knockout reduces the fitness of a cancer cell line
Resource: https://depmap.org/

Genes (323):
ACAP2, ACIN1, ACTB, ACTR1A, ADAR, ADH5, AKR1D1, AMY1B, ANG, ANKRD36, AP1S2, ARHGAP11A, ARHGAP11B, ARID4B, ASCC3, ASH2L, ATF2, ATP5F1B, ATP5MF, ATP5PD, AZI2, BAMBI, BBS5, BDP1, BIRC6,
BMI1, BNIP3, BOD1L1, BOLA3, BORA, BUD13, C2orf76, CAD, CAND1, CAPZA2, CBX3, CCAR1, CCDC152, CCNT2, CDCA5, CDK4, CENATAC, CEP192, CFHR3, CHD4, CIMAP3, CLCC1, CLCN3, CMC1, CNEP1R1,
CNTN1, CNTN5, COQ4, COX10, COX20, COX5A, COX6B1, COX6C, COX7C, COXFA4, CSN2, CSNK2A1, CUL1, CWC25, CYCS, DCP2, DDA1, DDI2, DDX42, DEFB129, DEFB4A, DHX30, DLAT, DLD, DNAJA1,
DNM1L, DPY19L4, E2F6, EAPP, EFR3A, EIF1AY, EIF4A2, EIF4ENIF1, EIF4G2, ERBB2, ERCC6-PGBD3, ESCO2, EXTL2, EZH2, F9, FAM204A, FAR2, FDX1, FECH, FGFR2, FOXA1, FUBP1, GFM1, GLE1, GLRX5,
GMNN, GNAQ, GPX4, GSDMA, GSDMB, GSTA5, GYPE, H2BC12, H2BC21, H2BC5, H3-3B, HEPN1, HGS, HIGD1A, HNRNPA1L2, HNRNPF, HSF1, HSF2, HSP90AB1, HSP90B1, HSPE1-MOB4, HUWE1, IER3IP1, INTS12, IPO7,
IREB2, ISCA1, ISCA2, ITGB5, KANSL1, KDM2A, KDM5B, KIAA1143, KIF14, KLRF2, KRAS, KRTAP25-1, KRTAP9-7, LCE5A, LENG8, LGALS9, LIAS, LIN54, LLPH, LRRC1, LUC7L2, LY75-CD302, LYRM7, MAD2L1BP, MAPK1,
MCL1, MED26, METAP2, MIB1, MICOS10, MIR646HG, MLST8, MLX, MRPL50, MRPL51, MRPS11, MRPS22, MRPS25, MRPS27, MTRF1, MUL1, MYBL2, NAMPT, NDUFA1, NDUFA11, NDUFA13, NDUFA3, NDUFA5, NDUFA6, NDUFA8,
NDUFA9, NDUFAB1, NDUFB1, NDUFB10, NDUFB2, NDUFB5, NDUFB7, NDUFB8, NDUFC2, NDUFS1, NDUFS2, NDUFS5, NDUFS7, NDUFS8, NDUFV1, NDUFV2, NEK2, NFE2L1, NFU1, NFYB, NMNAT1, NT5C3A, NUP58, OGDH, OTUD4,
PCGF1, PDHA1, PDHB, PDS5A, PDSS1, PHF20, PI4KA, PIK3CA, PLA2G10, PLEKHM1, PNISR, PNMA6A, POC1B-GALNT4, POLQ, POLR2M, POLRMT, POTEG, PPA2, PPAN-P2RY11, PPIL1, PPP1R14B, PPP1R15B, PPP4R2, PPP4R3A, PPP6R3,
PRRC1, PSMC5, PSTK, PTMA, PTPN20, QRSL1, RANBP2, RBM48, RCN1, REV3L, RFC1, RGPD2, RGS13, RICTOR, RING1, RNF128, RNF146, RNF168, RNF212B, RNF4, RPAIN, S100G, SDHB, SFSWAP, SKA3,
SLC25A26, SLC30A9, SLC38A2, SLC39A10, SMAGP, SMARCC2, SNAP23, SOS1, SPAG5, SPDEF, SPRR2G, SRP72, SSBP1, SUCLA2, SYVN1, TBL1XR1, TCEAL7, TCERG1, TFAM, TFAP2A, TIMMDC1, TLK2, TOMM7, TOX4, TPTE2,
TRIM49, TSPAN31, TTC19, TUBB8, TUFM, TVP23C, TYMS, UBA6, UBC, UBE2H, UBE2N, UBR5, UMPS, UNC79, UQCRH, UROD, USP12, USP15, USP18, USP36, USP8, VDAC2, VHL, VPS13D, VRK1,
WAC, WAPL, WDR46, WFDC9, WNK1, XAGE3, XRN1, YARS2, YPEL5, YWHAE, YY1, ZBTB7B, ZC3H13, ZC3H18, ZMAT2, ZMAT5, ZNF124, ZNF267, ZNF486, ZNF559, ZNF69, ZNF705D, ZNF85
